GO term: inner ear auditory receptor cell differentiation
Species: Danio rerio
Database: Gene Ontology annotations
Description: The process in which a relatively unspecialized inner cell acquires specialized features of an auditory hair cell.
Identifier: GO:0042491
Synonyms: auditory hair cell differentiation
Parent terms: is a hair cell differentiation; is a inner ear receptor cell differentiation
Child terms with annotated genes: auditory receptor cell fate commitment (3); auditory receptor cell development (15)
Aspect: biological process
Evidence codes: IBA biological aspect of ancestor; IEA electronic annotation; IGI genetic interaction; IMP mutant phenotype

Genes annotated directly (4):
- myo6a (myosin VIa): involved in, IBA
- myo6b (myosin VIb): acts upstream of or within, IMP PMID:15282151 | involved in, IBA
- atoh1a (atonal bHLH transcription factor 1a): acts upstream of or within, IGI with ZFIN:ZDB-GENO-980202-1107, ZFIN:ZDB-MRPHLNO-070507-1, ZFIN:ZDB-MRPHLNO-070507-4 PMID:17166920; IGI with ZFIN:ZDB-MRPHLNO-070507-1, ZFIN:ZDB-MRPHLNO-070507-4 PMID:17166920; IMP PMID:17166920
- jag1b (jagged canonical Notch ligand 1b): involved in, IEA

Further genes annotated to more specific terms (15):
grxcr1a, foxj1b, dlx3b, dctn2, tmem132e, lmx1bb, slc26a2, cdh2, ush1c, wars1, pdzd7b, dlx4b, ush1ga, clrn2, pacsin1b
